# increased circulating complement protein level

Organism: Mus musculus
Source: Mouse Genome Informatics, Mammalian Phenotype annotations of single-gene genotypes

more than the normal levels of the serum proteins that act sequentially to allow for the direct killing of microbes, the disposal of immune complexes, and the regulation of other immune processes

Genes whose perturbation gives this phenotype (1):
- C1qtnf6 (C1q and tumor necrosis factor related protein 6): C1qtnf6<tm1Yiw>/C1qtnf6<tm1Yiw> PMID:26404464

Identifier: MP:0020217
Parent terms: is a abnormal circulating complement protein level; is a increased circulating protein level
